Organism: Homo sapiens
Source: Harmonizome
Biomolecular interactions between metabolites and proteins, such as processing enzymes, curated from literature

Reduced Vitamin K (phylloquinone): GGCX, NQO1, VKORC1
7 alpha,24-Dihydroxy-4-cholesten-3-one: HSD3B7
Inosine 2'-phosphate: CNP
beta-Alanyl-L-arginine: CARNS1
  A dipeptide that has formula C9H19N5O3. (Chemical Entities of Biological Interest Ontology, CHEBI_28712)
2-Amino-3-carboxymuconic acid semialdehyde: ACMSD, HAAO
N-acetyl-O-acetylneuraminate: SIAE
CL(20:2(11Z,14Z)/18:2(9Z,12Z)/18:2(9Z,12Z)/18:2(9Z,12Z)): APOH, CRLS1, LCLAT1
Uroporphyrinogen III: UROD, UROS
  An uroporphyrinogen that has formula C40H44N4O16. (Chemical Entities of Biological Interest Ontology, CHEBI_15437)
Orotic acid: DHODH, UMPS
CL(18:2(9Z,12Z)/18:2(9Z,12Z)/20:4(8Z,11Z,14Z,17Z)/22:6(4Z,7Z,10Z,13Z,16Z,19Z)): APOH, CRLS1, LCLAT1
Gamma-Glutamyl-Se-methylselenocysteine: GGT1, GGT5, GGT6, GGT7
  A glutamyl-L-amino acid that has formula C9H16N2O5Se. (Chemical Entities of Biological Interest Ontology, CHEBI_28776)
1D-Myo-inositol 1,4-bisphosphate: GYPB, INPP1, INPP5A, INPP5J, INPP5K, INPPL1
  A myo-inositol bisphosphate that has formula C6H14O12P2. (Chemical Entities of Biological Interest Ontology, CHEBI_17816)
Aminofructose 6-phosphate: TKT, TKTL1, TKTL2
  A phospho sugar that has formula C6H14NO8P. (Chemical Entities of Biological Interest Ontology, CHEBI_31203)
CL(20:3(8Z,11Z,14Z)/20:3(8Z,11Z,14Z)/18:2(9Z,12Z)/18:2(9Z,12Z)): APOH, CRLS1, LCLAT1
Dopamine 3-O-sulfate: SULT1A3
  An aryl sulfate that has formula C8H11NO5S. (Chemical Entities of Biological Interest Ontology, CHEBI_37946)
Adenosine 2',3'-cyclic phosphate: CNP
5-Hydroxyconiferyl alcohol: PRDX6
  A methoxybenzene that has formula C10H12O4. (Chemical Entities of Biological Interest Ontology, CHEBI_31135)
1-Phosphatidyl-1D-myo-inositol 3-phosphate: INPP4A, INPP4B, PIK3C3
  A phosphatidylinositol 3-phosphate in which the inositol moiety is the D-myo-isomer. (Chemical Entities of Biological Interest Ontology, CHEBI_17283)
Trans-3-hydroxy-L-proline: L3HYPDH
  The (3S)-trans-diastereomer of 3-hydroxy-L-proline. (Chemical Entities of Biological Interest Ontology, CHEBI_16889)
CL(20:1(11Z)/18:2(9Z,12Z)/18:1(11Z)/18:1(9Z)): APOH, CRLS1, LCLAT1
1-Pyrroline-2-carboxylic acid: DAO
  The product resulting from formal oxidation of DL-proline by loss of hydrogen from the nitrogen and from the carbon alpha to the carboxylic acid, with the formation of a C=N bond. (Chemical Entities of Biological Interest Ontology, CHEBI_36761)
1,2-Di-(9Z,12Z,15Z-octadecatrienoyl)-3-(Galactosyl-alpha-1-6-Galactosyl-beta-1)-glycerol: GLA
CL(22:6(4Z,7Z,10Z,13Z,16Z,19Z)/18:2(9Z,12Z)/18:2(9Z,12Z)/16:1(9Z)): APOH, CRLS1, LCLAT1
PG(18:1(11Z)/20:3(5Z,8Z,11Z)): LPGAT1
3-Carboxy-1-hydroxypropylthiamine diphosphate: OGDH, OGDHL
  A 1,3-thiazolium cation that is 1,3-thiazol-3-ium substituted by a methyl group at position 4, a (4-amino-2-methylpyrimidin-5-yl)methyl group at position 3, a 3-carboxy-1-hydroxypropyl at position 2 and a 2-{[hydroxy(phosphonooxy)phosphoryl]oxy}ethyl group at position 5. (Chemical Entities of Biological Interest Ontology, CHEBI_1463)
N-Acetyl-L-methionine: GLYAT, GLYATL1, GLYATL2, RHO
  A L-methionine derivative that is the N-acetyl derivative of L-methionine. (Chemical Entities of Biological Interest Ontology, CHEBI_21557)
Hexacarboxylporphyrin III: UROD
S-(PGJ2)-glutathione: GSTT2
1D-Myo-inositol 3,4-bisphosphate: INPP1, INPP4A, INPP4B
  A myo-inositol bisphosphate that has formula C6H14O12P2. (Chemical Entities of Biological Interest Ontology, CHEBI_28858)
N-Acetyl-D-glucosaminyldiphosphodolichol: ALG13, DPAGT1

Collection: HMDB Metabolites of Enzymes
